phellem
Homo sapiens, Harmonizome dataset TISSUES Text-mining Tissue Protein Expression Evidence Scores

The outermost layer of tissue in woody plants that is resistant to the passage of water vapor and gases and that becomes the bark. Cork is secondary tissue, formed on the outside of the tissue layer known as cork cambium. The cell walls of cork cells contain suberin. Once they mature, cork cells die. (BRENDA Tissue and Enzyme Source Ontology, BTO_0003378)

Set type: tissue
Association: protein-tissue associations from automated text-mining of biomedical literature
Measurement: association by text-mining

Genes (57):
- DSTN (destrin, actin depolymerizing factor)
- FYB1 (FYN binding protein 1)
- MARCHF2 (membrane associated ring-CH-type finger 2)
- PDCD7 (programmed cell death 7)
- GRID1 (glutamate ionotropic receptor delta type subunit 1)
- ENTREP3 (endosomal transmembrane epsin interactor 3)
- ESYT1 (extended synaptotagmin 1)
- PEBP4 (phosphatidylethanolamine binding protein 4)
- TBP (TATA-box binding protein)
- CRYGD (crystallin gamma D)
- PDYN (prodynorphin)
- ZNF347 (zinc finger protein 347)
- PLCH2 (phospholipase C eta 2)
- SNX9 (sorting nexin 9)
- PXDN (peroxidasin)
- MYB (MYB proto-oncogene, transcription factor)
- ERBB2 (erb-b2 receptor tyrosine kinase 2)
- INTS11 (integrator complex subunit 11)
- RAB2A (RAB2A, member RAS oncogene family)
- BGLAP (bone gamma-carboxyglutamate protein)
- IGLV2-14 (immunoglobulin lambda variable 2-14)
- TUB (TUB bipartite transcription factor)
- DUT (deoxyuridine triphosphatase)
- TNFRSF25 (TNF receptor superfamily member 25)
- PLS1 (plastin 1)
- MYCL (MYCL proto-oncogene, bHLH transcription factor)
- IGLV2-8 (immunoglobulin lambda variable 2-8)
- TARBP2 (TARBP2 subunit of RISC loading complex)
- IRAK4 (interleukin 1 receptor associated kinase 4)
- HSPE1 (heat shock protein family E (Hsp10) member 1)
- PTH (parathyroid hormone)
- MS4A2 (membrane spanning 4-domains A2)
- IL16 (interleukin 16)
- B4GALNT2 (beta-1,4-N-acetyl-galactosaminyltransferase 2 (SID blood group))
- LCN2 (lipocalin 2)
- DNAJB1 (DnaJ heat shock protein family (Hsp40) member B1)
- CENPV (centromere protein V)
- SIRPA (signal regulatory protein alpha)
- ALLC (allantoicase)
- GJB1 (gap junction protein beta 1)
- SPG7 (SPG7 matrix AAA peptidase subunit, paraplegin)
- FUS (FUS DNA/RNA binding protein)
- FGD1 (FYVE, RhoGEF and PH domain containing 1)
- PIDD1 (p53-induced death domain protein 1)
- LRRC4C (leucine rich repeat containing 4C)
- IDH1 (isocitrate dehydrogenase (NADP(+)) 1)
- RDH11 (retinol dehydrogenase 11)
- FLNA (filamin A)
- GUSB (glucuronidase beta)
- ALPG (alkaline phosphatase, germ cell)
- ALPL (alkaline phosphatase, biomineralization associated)
- ALPP (alkaline phosphatase, placental)
- ST8SIA2 (ST8 alpha-N-acetyl-neuraminide alpha-2,8-sialyltransferase 2)
- PER1 (period circadian regulator 1)
- PLEK (pleckstrin)
- HPGDS (hematopoietic prostaglandin D synthase)
- GSTA3 (glutathione S-transferase alpha 3)
